Gene set: PPP2R3A
Species: Homo sapiens
Database: Enrichr library BioPlex 2017
Set type: proteins that physically interact with the named protein or belong to its complex
Resource: http://bioplex.hms.harvard.edu/

Genes (14):
CEP170 PPP2R1B TROAP WTIP GTSE1 SFRP4 LIMD1 ZNF785 LPP ZNF580 PPP2CA CDK17 PPP2R1A ZFC3H1
